Organism: Mus musculus
Source: Alliance of Genome Resources curated wild-type expression
Aspect: anatomical structure

Genes expressed here (2):
- Cdh2 (cadherin 2): (TS23, RNA in situ) PMID:21267068
- Eif2b1 (eukaryotic translation initiation factor 2B, subunit alpha): (TS23, RNA in situ) PMID:21267068

Structure: T10 nucleus pulposus
Identifier: EMAPA:19518
Parent terms: is a nucleus pulposus; part of T10 intervertebral disc
